Set: PMC3669416-pone.0064838.s001.xls-mHTT-MECP2 MECP2
Species: Homo sapiens
Database: Enrichr library Rummagene transcription factors
Study: PMC3669416
Set type: gene sets mined from supplementary tables of open-access papers
Resource: https://rummagene.com/

Genes (253):
MDM4, MED21, PARK7, BRCA1, TBP, FASLG, KPNB1, TRAF2, GATA3, SH3KBP1, RPS7, TCF3, WASL, SIRT1, EEF1A1, RAD51, PRPF40A, CD4, HDAC9, H2AC21, KAT2B, PSMD10, DDX5, AXIN1, BRF2,
CTCF, PKM, CHEK2, EIF3F, UCHL5, ORC3, GADD45A, RIPK1, SP1, ATF6B, CDC5L, EHMT2, GSK3B, PIAS4, SETDB1, TADA1, SRRM2, KAT2A, KAT5, MRPS9, EGFL6, JUN, MAP1LC3B, RAF1, TAF5,
BCL2, PSMD11, NR2E3, GTF2F1, TLE5, VBP1, TK1, SYK, QTRT1, TSC22D3, CHD8, NFYC, UBE2I, MAPK8, PICK1, MYOD1, IKBKB, GTF2E1, CCND3, FTH1, PRMT1, TOP2A, AKT1, HUWE1, NFKBIA,
NUP98, SIN3A, SRSF4, BAG1, HBZ, CASP8AP2, DPPA4, MDM2, SAP25, PGR, EGFR, WDR5, HSPA1A, ATM, ATR, SKIL, BANF1, CCNG1, RYK, ING1, TADA3, PRR5, HIPK3, REL, BAG5,
AR, SUZ12, MTA1, HDAC5, PRLR, N4BP2, IKZF2, CLOCK, SNW1, CITED1, MEN1, SUMO1, PPARG, CCNH, SMURF1, HMGB2, UCHL1, RPS15A, TNFAIP3, MECP2, SF3B1, HNRNPK, SMARCC1, CDK9, RXRA,
RUNX1, TBK1, SATB1, TAL1, STUB1, TRERF1, NFKB1, SMAD4, RELA, TOLLIP, CHUK, KLF4, RICTOR, CREBBP, WAS, TGS1, HABP4, PTK2, UBC, PARP1, ETV6, TAF6, DDX17, SRSF5, CDC37,
PRMT5, BAZ1B, DEAF1, MAPK10, SAP130, HERPUD1, SMARCC2, CSK, BARD1, SMARCA4, TP53, MAP1LC3B2, HDAC1, ZMYM2, RPL5, HCFC1, SPI1, NOP2, TBPL2, APBB1IP, HIC1, CDC42, CASP8, CCNA2, POU5F1B,
NDN, CCT5, CASP3, LIG4, CRX, PSMD2, SIRT3, MAPKAP1, PSMD12, RAP1A, PSMD4, IRF5, NFATC2, SUMO2, SRC, HES1, HK2, FARSA, CDK8, HSF1, RCC1, SOX2, ESR1, HDAC2, XRCC5,
MXD1, TOP2B, PCNA, DNAJB6, ESR2, SMARCA2, SMN1, BACH1, TNIP3, PAX3, ATF1, H2AX, RYBP, EZH2, RASA1, FOXO1, SAT1, XRCC6, ESRRA, CDKN1A, EP300, VIM, PRKDC, WRN, DHX9,
MLLT3, GTF2F2, MYB, TRAF6, RPS3, VHL, NPAT, AFG3L2, MEF2C, HGS, HNF4A, TNFRSF1A, EEF1A1P5, HSPA1L, SMN2, BRD4, SERPINB9, CCDC14, MED17, PLD2, POU5F1, CDC6, ERCC6, PML, KCNN3,
HIPK2, PRKCZ, NR3C1
